Organism: Homo sapiens
Source: miEAA, GO Annotations indirect mature

microRNAs (2):
- hsa-miR-32-5p
- hsa-miR-335-5p

microRNA set: beta-carotene 15,15'-dioxygenase activity (GO:0003834)
